# RNA modification: decreased

Organism: Saccharomyces cerevisiae S288C
Source: Saccharomyces Genome Database phenotype annotations

Covalent modification of a specified RNA; type of modification specified.

Genes whose perturbation gives this phenotype (52):
- BUD32 (serine/threonine protein kinase BUD32): reduction of function, classical genetics, t6A modification of tRNAs that decode ANN codons is reduced PMID:21183954; reduction of function, classical genetics, reduction in t6A modification at position A37 of endogenous ANN-decoding tRNAs like tRNAIle(AAU); si PMID:33277478
- CBF5 (pseudouridine synthase CBF5): null, classical genetics, pseudouridylation of specific mRNAs is absent PMID:25192136
- CEG1 (mRNA guanylyltransferase): conditional, classical genetics, elevated temperature (37°C), decrease in the relative amount of 7-methyl guanosine capped RNA PMID:8718687
- CGI121 (Cgi121p): reduction of function, classical genetics, reduction in t6A modification at position A37 of endogenous ANN-decoding tRNAs like tRNAIle(AAU); si PMID:33277478
- DEG1 (pseudouridine synthase DEG1): null, classical genetics, pseudouridylation of specific mRNAs is absent PMID:25192136
- DYN2 (dynein light chain): null, homozygous diploid, sporulation | early meiosis, 50% reduction in N6-methyladenosine (m6A) methylation of mRNA in early meiotic cells relative to tha PMID:37490041
- ELP3 (Elongator subunit ELP3): null, classical genetics, elongated-dependent modification of tRNA anticodons at the wobble uridine, including 5-carbamoyl-met PMID:40930532
- GEP5 (Gep5p): conditional, classical genetics, elevated temperature (37°C), defective 5’ end processing of the tRNA-E (tE(UUC)Q), tRNA-S (tS(UGA)Q2) and tRNA-S (tQ(UUG)Q) precu PMID:30759361
- HRR25 (serine/threonine protein kinase HRR25): reduction of function, classical genetics, decreased content of 5-carbamoylmethyluridine PMID:18755837; reduction of function, classical genetics, decreased content of 5-methoxycarbonylmethyl-2-thiouridine PMID:18755837; reduction of function, classical genetics, decreased content of 5-methoxycarbonylmethyluridine PMID:18755837; 2 more
- HSH155 (U2 snRNP complex subunit HSH155): unspecified, classical genetics, herboxidiene (5μM), ~3-fold reduction in the splicing of MATa1 pre-mRNA in the presence of herboxidiene after 1 hour; IC PMID:38071476; unspecified, classical genetics, pladienolide-B (5μM), reduction in the splicing of the first intron of MATa1 pre-mRNA in the presence of pladienolide-B oc PMID:38071476
- IME1 (transcription factor IME1): null, homozygous diploid, meiosis, null mutant fails to accumulate N6-methyladenosine (m6A) modified mRNA in meiotic cells; restored by PMID:24269006
- KAE1 (tRNA N6-adenosine threonylcarbamoyltransferase): reduction of function, classical genetics PMID:28272532; reduction of function, classical genetics, reduction in t6A modification at position A37 of endogenous ANN-decoding tRNAs like tRNAIle(AAU); si PMID:33277478; reduction of function, classical genetics, reduction in t6A modification of adenosine at position 37 (A37) of tRNA PMID:36416748
- KAR4 (Kar4p): null, homozygous diploid, meiosis, levels of N6-methyladenosine (m6A) modification of mRNA in meiotic cells are reduced to 17% of that  PMID:37603553
- KTI12 (Kti12p): null, classical genetics, Strongly decreased levels of mcm5U PMID:30916349; null, classical genetics, Strongly decreased levels of mcm5s2U PMID:30916349; null, classical genetics, Strongly decreased levels of ncm5U PMID:30916349; 4 more
- MER1 (Mer1p): null, classical genetics, sporulation medium, decreased splicing PMID:21398639
- MRM2 (21S rRNA (uridine2791-2'-O) methyltransferase): null, classical genetics, diminished Um2791 modification in yeast mitochondrial 21S rRNA that corresponds to Um1369 in human 1 PMID:28973171; reduction of function, classical genetics, diminished Um2791 modification in yeast mitochondrial 21S rRNA that corresponds to Um1369 in human 1 PMID:28973171
- MSL5 (mRNA splicing protein MSL5): conditional, classical genetics, permissive temperature (30°C), reduced splicing efficiency for introns with a suboptimal branch point site (BPS); ACT1-CUP1 constru PMID:32732348
- NHP2 (snoRNA-binding protein NHP2): repressible, classical genetics PMID:9843512
- NOP2 (rRNA (cytosine-C5-)-methyltransferase NOP2): unspecified, classical genetics, m5C methylation of 25S rRNA is decreased; when combined with an rcm1 deletion mutant, methylation is PMID:23913415
- PAP1 (polynucleotide adenylyltransferase PAP1): conditional, classical genetics, permissive temperature (25°C), polyadenylation of rRNA abolished at both permissive and elevated temperature PMID:15173578
- PCC1 (chromatin DNA-binding EKC/KEOPS complex subunit PCC1): reduction of function, classical genetics, reduction in t6A modification at position A37 of endogenous ANN-decoding tRNAs like tRNAIle(AAU); si PMID:33277478
- PCF11 (Pcf11p): conditional, classical genetics, elevated temperature (37°C), decreased poly(A) tail length PMID:9032237
- PET130 (Pet130p): conditional, classical genetics, elevated temperature (37°C), defective 5’ end processing of the tRNA-E (tE(UUC)Q), tRNA-S (tS(UGA)Q2) and tRNA-S (tQ(UUG)Q) precu PMID:30759361
- PUS1 (pseudouridine synthase PUS1): null, classical genetics, pseudouridylation of specific mRNAs is absent PMID:25192136; null, classical genetics, loss of pseudouridine (Ψ) modification of tRNAs at Ψ sites in most annotated sites (positions 1, 26- PMID:37024678
- PUS2 (pseudouridine synthase PUS2): null, classical genetics, pseudouridylation of specific mRNAs is absent PMID:25192136
- PUS4 (pseudouridine synthase PUS4): null, classical genetics, pseudouridylation of specific mRNAs is absent PMID:25192136; null, classical genetics, decrease in the methylation of U54 (m5U54) and of position 57-59, corresponding to A58 (m1A58), as d PMID:37024678; null, classical genetics, loss of pseudouridine modification of the T-loop at position 55 in all tRNAs (Ψ55), as determined us PMID:37024678
- PUS7 (pseudouridine synthase PUS7): null, classical genetics, nutrient limitation, U2 snRNA (LSR1) is not pseudouridylated at position 56 in response to stress PMID:21131909; null, classical genetics, pseudouridylation of specific mRNAs is absent PMID:25192136; null, classical genetics, loss of pseudouridine (Ψ) modification of the subset of tRNAs modified at position 13, as determined PMID:37024678
- RPM2 (ribonuclease P): conditional, classical genetics, elevated temperature (37°C), defective 5’ end processing of the tRNA-E (tE(UUC)Q), tRNA-S (tS(UGA)Q2) and tRNA-S (tQ(UUG)Q) precu PMID:30759361
- RPT3 (proteasome regulatory particle base subunit RPT3): overexpression, classical genetics, ~50% reduction in splicing of the HAC1 mRNA, and decreased levels of unspliced mRNA PMID:42666081
- RRG1 (Rrg1p): conditional, classical genetics, elevated temperature (37°C), defective 5’ end processing of the tRNA-E (tE(UUC)Q), tRNA-S (tS(UGA)Q2) and tRNA-S (tQ(UUG)Q) precu PMID:30759361
- RRG8 (Rrg8p): conditional, classical genetics, elevated temperature (37°C), defective 5’ end processing of the tRNA-E (tE(UUC)Q), tRNA-S (tS(UGA)Q2) and tRNA-S (tQ(UUG)Q) precu PMID:30759361
- RRP8 (25S rRNA (adenine645-N1)-methyltransferase): reduction of function, classical genetics, similar phenotypes observed with mutant alleles rrp8-G209A and rrp8-G209R PMID:23180764
- SEN1 (DNA/RNA helicase SEN1): unspecified, classical genetics, splicing of HAC1 mRNA is inhibited; reducing agents and ethanolamine suppress the defect PMID:27718307
- SIT4 (type 2A-related serine/threonine-protein phosphatase SIT4): null, classical genetics, decreased content of 5-carbamoylmethyluridine; W303 background carries the SSD1-v allele PMID:18755837; null, classical genetics, decreased content of 5-methoxycarbonylmethyl-2-thiouridine; W303 background carries the SSD1-v allel PMID:18755837; null, classical genetics, decreased content of 5-methoxycarbonylmethyluridine; W303 background carries the SSD1-v allele PMID:18755837
- SLM3 (tRNA-5-taurinomethyluridine 2-sulfurtransferase): null, classical genetics, mitochondrial tRNA-Lys, tRNA-Glu, and tRNA-Gln are not 2-thiouridylated PMID:20004207
- SLZ1 (Slz1p): null, homozygous diploid, pre-meiotic G2, substantial reduction in the levels of N6-methyladenosine (m6A) modified mRNA in pre-meiotic G2 phas PMID:22685417; null, homozygous diploid, meiosis, levels of N6-methyladenosine (m6A) modification of mRNA in meiotic cells is reduced to 25% of that i PMID:37603553
- SNR81 (ncRNA): null, classical genetics, nutrient limitation, U2 snRNA (LSR1) is not pseudouridylated at position 93 in response to stress PMID:21131909
- SPT5 (transcription elongation factor SPT5): conditional, classical genetics, permissive temperature (30°C), reduced splicing of U3A and U3B pre-snoRNAs PMID:12556496
- TGS1 (RNA methyltransferase): null, classical genetics, sporulation medium, similar phenotype seen with PCH2 mRNA; decreased splicing PMID:21398639
- TRM1 (tRNA (guanine26-N2)-dimethyltransferase): null, classical genetics, significant reduction in the methylation of guanosine (1-methyguanosine, N2-methylguanosine and N2,N PMID:37181630
- TRM10 (tRNA (guanine(9)-N(1))-methyltransferase): null, classical genetics, significant reduction in the methylation of guanosine (1-methyguanosine, N2-methylguanosine and N2,N PMID:37181630
- TRM11 (tRNA (guanine-N2-)-methyltransferase): null, classical genetics, significant reduction in the methylation of guanosine (1-methyguanosine, N2-methylguanosine and N2,N PMID:37181630
- TRM2 (tRNA (uracil(54)-C(5))-methyltransferase): null, classical genetics, significant reduction in the methylation of guanosine (1-methyguanosine, N2-methylguanosine and N2,N PMID:37181630
- TRM7 (tRNA methyltransferase TRM7): reduction of function, classical genetics, 2'-O-methylation of G34 residue in the anticodon loop of tRNA-Phe is greatly decreased PMID:26310293
- TRM8 (tRNA (guanine46-N7)-methyltransferase): null, homozygous diploid, 7-methylguanosine (m7G) modification at position G46 is reduced 6-12 fold PMID:12403464
- TRM82 (Trm82p): null, homozygous diploid, 7-methylguanosine (m7G) modification at position G46 is reduced 6-12 fold PMID:12403464
- TRM9 (tRNA (carboxymethyluridine(34)-5-O)-methyltransferase): null, classical genetics, decreased content of 5-carbamoylmethyluridine; W303 background carries the SSD1-v allele PMID:18755837; null, classical genetics, decreased content of 5-methoxycarbonylmethyl-2-thiouridine; W303 background carries the SSD1-v allel PMID:18755837; null, classical genetics, decreased content of 5-methoxycarbonylmethyluridine; W303 background carries the SSD1-v allele PMID:18755837
- TSR3 (ribosome biogenesis protein TSR3): null, classical genetics, reduced level of aminocarboxypropyl (ACP) modification PMID:27084949
- TUM1 (thiosulfate sulfurtransferase): null, classical genetics, thiolation of cytoplasmic tRNAs is decreased PMID:19151091; reduction of function, classical genetics, thiolation of cytoplasmic tRNAs is decreased to the same extent as the null phenotype PMID:19151091; null, classical genetics, thiolation of cytoplasmic tRNAs is decreased PMID:19145231
- UPS1 (Ups1p): null, classical genetics, synthetic complete glucose (SCD), reduced levels of spliced HAC1 mRNA PMID:33497623
- VIR1 (Vir1p): null, homozygous diploid, meiosis, N6-methyladenosine (m6A) modification of mRNA in meiotic cells is highly reduced PMID:36930734
- XRN1 (chromatin-binding exonuclease XRN1): repressible, homozygous diploid, meiosis, decrease in N6-methyladenosine (m6A) modified mRNA levels in meiotic cells PMID:36422864

Further genes annotated to more specific terms (7):
ATP7, COQ3, ICE2, TIM8, TRM13, TRM3, TRM44

Child terms with annotated genes: RNA modification: decreased (hydrogen peroxide) (4); RNA modification: decreased (1,4-dithiothreitol) (1); RNA modification: decreased (tunicamycin) (2); RNA modification: decreased (lithium chloride) (2)
